Phenotype: abnormal epididymis morphology
Species: Mus musculus
Database: Mouse Genome Informatics, Mammalian Phenotype annotations of single-gene genotypes
Description: any structural anomaly of the elongated structure connected to the posterior surface of the testis that transports, stores, and matures spermatozoa between testis and vas deferens
Identifier: MP:0002631
Synonyms: abnormal parorchis morphology
Parent terms: is a abnormal internal male genitalia morphology
Child terms with annotated genes: abnormal caput epididymis morphology (22); abnormal corpus epididymis morphology (6); abnormal cauda epididymis morphology (35); epididymal cyst (4); absent epididymis (8); abnormal epididymis size (153); abnormal epididymis epithelium morphology (18); epididymis degeneration (6); spermatic granuloma (3); epididymis fibrosis (1)

Genes whose perturbation gives this phenotype (149):
- AB124611 (cDNA sequence AB124611): AB124611<tm1.1(KOMP)Vlcg>/AB124611<tm1.1(KOMP)Vlcg>
- Creb3 (cAMP responsive element binding protein 3): Creb3<tm1.1(KOMP)Vlcg>/Creb3<+>
- Adam7 (a disintegrin and metallopeptidase domain 7): Adam7<tm1Tigm>/Adam7<tm1Tigm> PMID:26246218
- Xpa (xeroderma pigmentosum, complementation group A): Xpa<tm1Tnka>/Xpa<tm1Tnka> PMID:18790090
- Plekha8 (pleckstrin homology domain containing A8): Plekha8<tm1b(KOMP)Wtsi>/Plekha8<tm1b(KOMP)Wtsi>
- Zfhx2 (zinc finger homeobox 2): Zfhx2<em1(IMPC)Rbrc>/Zfhx2<em1(IMPC)Rbrc>
- 2510002D24Rik (RIKEN cDNA 2510002D24 gene): 2510002D24Rik<tm1.1(KOMP)Vlcg>/2510002D24Rik<tm1.1(KOMP)Vlcg>
- Dpyd (dihydropyrimidine dehydrogenase): Dpyd<tm1b(KOMP)Wtsi>/Dpyd<tm1b(KOMP)Wtsi>
- Xk (X-linked Kx blood group antigen, Kell and VPS13A binding protein): Xk<tm1b(KOMP)Mbp>/Y
- Gbgt1 (globoside alpha-1,3-N-acetylgalactosaminyltransferase 1): Gbgt1<tm1.1(KOMP)Vlcg>/Gbgt1<tm1.1(KOMP)Vlcg>
- Mfsd2a (MFSD2 lysolipid transporter A, lysophospholipid): Mfsd2a<tm1b(KOMP)Wtsi>/Mfsd2a<+>
- Casc3 (exon junction complex subunit): Casc3<tm1.1(KOMP)Vlcg>/Casc3<+>
- Zc3h4 (zinc finger CCCH-type containing 4): Zc3h4<em1(IMPC)Mbp>/Zc3h4<+>
- Zfp236 (zinc finger protein 236): Zfp236<em1(IMPC)Mbp>/Zfp236<+>
- Spink2 (serine peptidase inhibitor, Kazal type 2): Spink2<tm1.1(KOMP)Vlcg>/Spink2<tm1.1(KOMP)Vlcg>
- Ncoa2 (nuclear receptor coactivator 2): Ncoa2<tm1.2Ipc>/Ncoa2<tm1.2Ipc> PMID:12138202
- Bmi1 (Bmi1 proto-oncogene, polycomb ring finger): Bmi1<tm1Brn>/Bmi1<tm1Brn> PMID:29559852
- Klhl1 (kelch-like 1): Klhl1<em1(IMPC)Ccpcz>/Klhl1<em1(IMPC)Ccpcz>
- Vrk1 (vaccinia related kinase 1): Vrk1<Gt(RRR178)Byg>/Vrk1<Gt(RRR178)Byg> PMID:19696012
- Rnf216 (ring finger protein 216): Rnf216<tm1b(EUCOMM)Wtsi>/Rnf216<tm1b(EUCOMM)Wtsi> PMID:30649198
- Nckap1l (NCK associated protein 1 like): Nckap1l<m1Iri>/Nckap1l<m1Iri> PMID:19015308
- Lamc1 (laminin, gamma 1): Lamc1<tm1Umr>/Lamc1<tm1Umr> PMID:12015298
- Bsg (basigin): Bsg<tm1Tmu>/Bsg<tm1Tmu> PMID:23727514
- Psap (prosaposin): Psap<tm1Suz>/Psap<tm1Suz> PMID:11105903
- Rfx2 (regulatory factor X, 2 (influences HLA class II expression)): Rfx2<tm1Hncs>/Rfx2<tm1Hncs> PMID:26853561
- Katna1 (katanin p60 (ATPase-containing) subunit A1): Katna1<em1(IMPC)Rbrc>/Katna1<+>
- Lrit3 (leucine-rich repeat, immunoglobulin-like and transmembrane domains 3): Lrit3<em1(IMPC)Mbp>/Lrit3<em1(IMPC)Mbp>
- Asb4 (ankyrin repeat and SOCS box-containing 4): Asb4<em1(IMPC)Ccpcz>/Asb4<em1(IMPC)Ccpcz>
- Hsd17b4 (hydroxysteroid (17-beta) dehydrogenase 4): Hsd17b4<tm1Baes>/Hsd17b4<tm1Baes> PMID:16484321
- Egfl8 (EGF-like domain 8): Egfl8<tm1.1(KOMP)Vlcg>/Egfl8<tm1.1(KOMP)Vlcg>
- Sacm1l (SAC1 suppressor of actin mutations 1-like (yeast)): Sacm1l<tm1b(KOMP)Wtsi>/Sacm1l<+>
- Ecscr (endothelial cell surface expressed chemotaxis and apoptosis regulator): Ecscr<tm1.1(KOMP)Vlcg>/Ecscr<tm1.1(KOMP)Vlcg>
- Mmachc (methylmalonic aciduria cblC type, with homocystinuria): Mmachc<tm1.1(NCOM)Mfgc>/Mmachc<+>
- Adam26a (ADAM metallopeptidase domain 26A): Adam26a<tm1.1(KOMP)Vlcg>/Adam26a<tm1.1(KOMP)Vlcg>
- Rgcc (regulator of cell cycle): Rgcc<tm1.1(KOMP)Wtsi>/Rgcc<tm1.1(KOMP)Wtsi>
- Paqr8 (progestin and adipoQ receptor family member VIII): Paqr8<em1(IMPC)Mbp>/Paqr8<em1(IMPC)Mbp>
- Prkab1 (protein kinase, AMP-activated, beta 1 non-catalytic subunit): Prkab1<tm1b(KOMP)Wtsi>/Prkab1<tm1b(KOMP)Wtsi>
- Kcnk18 (potassium channel, subfamily K, member 18): Kcnk18<tm1.1(KOMP)Vlcg>/Kcnk18<tm1.1(KOMP)Vlcg>
- Ccdc198 (coiled-coil domain containing 198): Ccdc198<em1(IMPC)Ccpcz>/Ccdc198<em1(IMPC)Ccpcz>
- Dmrtb1 (DMRT-like family B with proline-rich C-terminal, 1): Dmrtb1<tm1.1Zark>/Dmrtb1<tm1.1Zark> PMID:25249458
- Inhba (inhibin beta-A): Inhba<tm1Zuk>/Inhba<tm1Zuk> PMID:17592132
- Slc6a14 (solute carrier family 6 (neurotransmitter transporter), member 14): Slc6a14<tm1b(KOMP)Wtsi>/Y
- Lamtor1 (late endosomal/lysosomal adaptor, MAPK and MTOR activator 1): Lamtor1<tm1b(KOMP)Wtsi>/Lamtor1<+>
- Ces5a (carboxylesterase 5A): Ces5a<em1Zuk>/Ces5a<em1Zuk> PMID:32814578
- Tst (thiosulfate sulfurtransferase, mitochondrial): Tst<tm1.1(KOMP)Vlcg>/Tst<tm1.1(KOMP)Vlcg>; Tst<tm1(KOMP)Vlcg>/Tst<tm1(KOMP)Vlcg>
- Kcnj3 (potassium inwardly-rectifying channel, subfamily J, member 3): Kcnj3<tm1.1(KOMP)Vlcg>/Kcnj3<tm1.1(KOMP)Vlcg>
- Tmem106b (transmembrane protein 106B): Tmem106b<tm2b(KOMP)Wtsi>/Tmem106b<tm2b(KOMP)Wtsi>
- Phf19 (PHD finger protein 19): Phf19<tm1.1(KOMP)Vlcg>/Phf19<tm1.1(KOMP)Vlcg>
- Aplnr (apelin receptor): Aplnr<tm1.1(KOMP)Vlcg>/Aplnr<tm1.1(KOMP)Vlcg>
- Cst9 (cystatin 9): Cst9<tm1.1(KOMP)Vlcg>/Cst9<tm1.1(KOMP)Vlcg>
- Ppm1d (protein phosphatase 1D magnesium-dependent, delta isoform): Ppm1d<tm1Lad>/Ppm1d<tm1Lad> PMID:11809801
- Mettl28 (methyltransferase like 28): 2700097O09Rik<tm1.1(KOMP)Vlcg>/2700097O09Rik<tm1.1(KOMP)Vlcg>
- Hexb (hexosaminidase B): Hexb<tm1Grv>/Hexb<tm1Grv> PMID:9645704
- Lipe (lipase E, hormone sensitive type): Lipe<tm1Gam>/Lipe<tm1Gam> PMID:11564684
- Ros1 (Ros1 proto-oncogene, receptor tyrosine kinase): Ros1<tm1Cbm>/Ros1<tm1Cbm> PMID:8675006; Ros1<tm2Cbm>/Ros1<tm2Cbm> PMID:8675006
- Gal3st1 (galactose-3-O-sulfotransferase 1): Gal3st1<em1(IMPC)Rbrc>/Gal3st1<em1(IMPC)Rbrc>
- Ranbp2 (RAN binding protein 2): Ranbp2<tm1.1(KOMP)Vlcg>/Ranbp2<+>
- Tdrp (testis development related protein): Tdrp<tm1.1(KOMP)Vlcg>/Tdrp<tm1.1(KOMP)Vlcg>
- Esr1 (estrogen receptor 1 (alpha)): Esr1<tm1Ksk>/Esr1<tm1Ksk> PMID:8895349; Esr1<tm1Ksk>/Esr1<tm1Ksk> PMID:10670526
- Tk1 (thymidine kinase 1): Tk1<tm1Vnd>/Tk1<tm1Vnd> PMID:12559842
- Lrrc17 (leucine rich repeat containing 17): Lrrc17<em1(IMPC)Ccpcz>/Lrrc17<em1(IMPC)Ccpcz>
- Peli3 (pellino 3): Peli3<tm1b(KOMP)Mbp>/Peli3<tm1b(KOMP)Mbp>
- Calcb (calcitonin-related polypeptide, beta): Calcb<tm1.1(KOMP)Vlcg>/Calcb<tm1.1(KOMP)Vlcg>
- Cdkn1a (cyclin dependent kinase inhibitor 1A): Cdkn1a<tm1.1(KOMP)Vlcg>/Cdkn1a<tm1.1(KOMP)Vlcg>
- Pdgfa (platelet derived growth factor, alpha): Pdgfa<tm1Cbet>/Pdgfa<tm1Cbet> PMID:14522834
- Emsy (EMSY, BRCA2-interacting transcriptional repressor): Emsy<em1(IMPC)Ccpcz>/Emsy<+>
- Vti1a (vesicle transport through interaction with t-SNAREs 1A): Vti1a<tm1.1(KOMP)Vlcg>/Vti1a<tm1.1(KOMP)Vlcg>
- Slc22a5 (solute carrier family 22 (organic cation transporter), member 5): Slc22a5<jvs>/Slc22a5<jvs> PMID:10100867
- Anxa1 (annexin A1): Anxa1<em1(IMPC)Ccpcz>/Anxa1<em1(IMPC)Ccpcz>
- Nhlh2 (nescient helix loop helix 2): Nhlh2<tm1b(KOMP)Mbp>/Nhlh2<tm1b(KOMP)Mbp>
- Foxi1 (forkhead box I1): Foxi1<tm1Sven>/Foxi1<tm1Sven> PMID:16932748
- Trex1 (three prime repair exonuclease 1): Trex1<em1(IMPC)Ccpcz>/Trex1<+>
- Lamp3 (lysosomal-associated membrane protein 3): Lamp3<em1(IMPC)Tcp>/Lamp3<em1(IMPC)Tcp>
- Ulk3 (unc-51-like kinase 3): Ulk3<em2(IMPC)Tcp>/Ulk3<em2(IMPC)Tcp>
- Gm14496 (predicted gene 14496): Gm14496<em2(IMPC)Mbp>/Gm14496<em2(IMPC)Mbp>
- Kpna6 (karyopherin subunit alpha 6): Kpna6<tm1Bdr>/Kpna6<tm1Bdr> PMID:34473250
- Cyp11a1 (cytochrome P450, family 11, subfamily a, polypeptide 1): Cyp11a1<tm1Bcc>/Cyp11a1<tm1Bcc> PMID:12145347
- Bpifa2 (BPI fold containing family A, member 2): Bpifa2<em1(IMPC)Mbp>/Bpifa2<em1(IMPC)Mbp>
- Katnal2 (katanin p60 subunit A-like 2): Katnal2<em1Zhlu>/Katnal2<em1Zhlu> PMID:34096614
- Btbd17 (BTB domain containing 17): Btbd17<em1(IMPC)Mbp>/Btbd17<em1(IMPC)Mbp>
- Kcnj6 (potassium inwardly-rectifying channel, subfamily J, member 6): Kcnj6<wv>/Kcnj6<wv> PMID:8081012
- Gpr65 (G-protein coupled receptor 65): Gpr65<tm1b(KOMP)Wtsi>/Gpr65<tm1b(KOMP)Wtsi>
- Sgpl1 (sphingosine phosphate lyase 1): Sgpl1<tm1.1(KOMP)Vlcg>/Sgpl1<+>
- Rhcg (Rh family C glycoprotein): Rhcg<tm1Ibmm>/Rhcg<tm1Ibmm> PMID:19020613
- Cd300e (CD300E molecule): Cd300e<tm1.1(KOMP)Vlcg>/Cd300e<tm1.1(KOMP)Vlcg>
- Sh2b1 (SH2B adaptor protein 1): Sh2b1<tm1Ayos>/Sh2b1<tm1Ayos> PMID:11940664
- Tmprss2 (transmembrane protease, serine 2): Tmprss2<em1(IMPC)Ccpcz>/Tmprss2<em1(IMPC)Ccpcz>
- Cdk9 (cyclin dependent kinase 9): Cdk9<tm1.1(KOMP)Vlcg>/Cdk9<+>
- Ube2j2 (ubiquitin-conjugating enzyme E2J 2): Ube2j2<em1(IMPC)Rbrc>/Ube2j2<em1(IMPC)Rbrc>
- Ash1l (ASH1 like histone lysine methyltransferase): Ash1l<Gt(AL0395)Wtsi>/Ash1l<Gt(AL0395)Wtsi> PMID:26333994
- Gt(ROSA)26Sor (gene trap ROSA 26, Philippe Soriano): Gt(ROSA)26Sor<tm1.1(Loxl2)Acan>/Gt(ROSA)26Sor<tm1.1(Loxl2)Acan> PMID:25759215
- Kiss1r (KISS1 receptor): Kiss1r<tm1.1(KOMP)Vlcg>/Kiss1r<tm1.1(KOMP)Vlcg>
- Tmem74 (transmembrane protein 74): Tmem74<em1(IMPC)Tcp>/Tmem74<em1(IMPC)Tcp>
- Scart2 (scavenger receptor family member expressed on T cells 2): Scart2<tm1b(KOMP)Wtsi>/Scart2<tm1b(KOMP)Wtsi>
- Ct55 (cancer/testis antigen 55): Ct55<em2Xdzg>/Y PMID:36481789
- Atp2b1 (ATPase, Ca++ transporting, plasma membrane 1): Atp2b1<tm1b(KOMP)Wtsi>/Atp2b1<+>
- Bscl2 (BSCL2 lipid droplet biogenesis associated, seipin): Bscl2<tm1Geno>/Bscl2<tm1Geno> PMID:23680914
- Hexa (hexosaminidase A): Hexa<tm1Grv>/Hexa<tm1Grv> PMID:9645704
- Slc4a2 (solute carrier family 4 (anion exchanger), member 2): Slc4a2<tm1Jmed>/Slc4a2<tm1Jmed> PMID:14673081
- Il20rb (interleukin 20 receptor beta): Il20rb<em2(IMPC)Mbp>/Il20rb<em2(IMPC)Mbp>
- Caskin1 (CASK interacting protein 1): Caskin1<tm1b(KOMP)Wtsi>/Caskin1<+>
- Grin3a (glutamate receptor ionotropic, NMDA3A): Grin3a<tm1b(EUCOMM)Hmgu>/Grin3a<tm1b(EUCOMM)Hmgu>
- Chrnb2 (cholinergic receptor nicotinic beta 2 subunit): Chrnb2<tm1b(EUCOMM)Hmgu>/Chrnb2<tm1b(EUCOMM)Hmgu>
- Fam227b (family with sequence similarity 227, member B): Fam227b<em1(IMPC)Ccpcz>/Fam227b<em1(IMPC)Ccpcz>
- Cyp19a1 (cytochrome P450, family 19, subfamily a, polypeptide 1): Cyp19a1<tm1Esi>/Cyp19a1<tm1Esi> PMID:10393934
- Slc25a18 (solute carrier family 25 (mitochondrial carrier), member 18): Slc25a18<em1(IMPC)Mbp>/Slc25a18<em1(IMPC)Mbp>
- Arsa (arylsulfatase A): Arsa<tm1Gie>/Arsa<tm1Gie> PMID:21965315
- Tmem174 (transmembrane protein 174): Tmem174<tm1.1(KOMP)Vlcg>/Tmem174<tm1.1(KOMP)Vlcg>
- Mei4 (meiotic double-stranded break formation protein 4): Mei4<tm1Bdm>/Mei4<tm1Bdm> PMID:20551173
- Atp8b1 (ATPase, class I, type 8B, member 1): Atp8b1<em1(IMPC)Tcp>/Atp8b1<em1(IMPC)Tcp>
- Pcnp (PEST proteolytic signal containing nuclear protein): Pcnp<em1(IMPC)Mbp>/Pcnp<+>
- Ggnbp2 (gametogenetin binding protein 2): Ggnbp2<Gt(IST12476F10)Tigm>/Ggnbp2<Gt(IST12476F10)Tigm> PMID:28823874
- Spag4 (sperm associated antigen 4): Spag4<tm1(KOMP)Mbp>/Spag4<tm1(KOMP)Mbp> PMID:26621829
- Zfp398 (zinc finger protein 398): Zfp398<em1(IMPC)Mbp>/Zfp398<em1(IMPC)Mbp>
- Mns1 (meiosis-specific nuclear structural protein 1): Mns1<tm1Jw>/Mns1<tm1Jw> PMID:22396656
- Gata2 (GATA binding protein 2): Gata2<tm1b(KOMP)Wtsi>/Gata2<+>
- Cep131 (centrosomal protein 131): Cep131<Gt(CC0635)Wtsi>/Cep131<Gt(CC0635)Wtsi> PMID:24415959
- Lgr4 (leucine-rich repeat-containing G protein-coupled receptor 4): Lgr4<Gt(pU-21)1Kymm>/Lgr4<Gt(pU-21)1Kymm> PMID:17079737; Lgr4<Gt(pGT0TMpfs)1Wcs>/Lgr4<Gt(pGT0TMpfs)1Wcs> PMID:16406039
- Bmp8a (bone morphogenetic protein 8a): Bmp8a<tm1Blh>/Bmp8a<tm1Blh> PMID:9463357
- Nos3 (nitric oxide synthase 3, endothelial cell): Nos3<em1(IMPC)Mbp>/Nos3<em1(IMPC)Mbp>
- Fshr (follicle stimulating hormone receptor): Fshr<tm1Saco>/Fshr<tm1Saco> PMID:10775161
- Mfge8 (milk fat globule EGF and factor V/VIII domain containing): Mfge8<tm1Shur>/Mfge8<tm1Shur> PMID:19240116
- Sox30 (SRY (sex determining region Y)-box 30): Sox30<em1Laye>/Sox30<em1Laye> PMID:29866902
- Pdik1l (PDLIM1 interacting kinase 1 like): Pdik1l<em1(IMPC)Mbp>/Pdik1l<em1(IMPC)Mbp>
- Ms4a3 (membrane-spanning 4-domains, subfamily A, member 3): Ms4a3<tm1.1(KOMP)Vlcg>/Ms4a3<tm1.1(KOMP)Vlcg>
- Rbm22 (RNA binding motif protein 22): Rbm22<em1(IMPC)Mbp>/Rbm22<+>
- Lhcgr (luteinizing hormone/choriogonadotropin receptor): Lhcgr<tm1Zmlei>/Lhcgr<tm1Zmlei> PMID:12604639
- Katnip (katanin interacting protein): Katnip<em1(IMPC)Mbp>/Katnip<+>
- Ebf2 (early B cell factor 2): Ebf2<tm1Ggc>/Ebf2<tm1Ggc> PMID:12466206
- Meak7 (MTOR associated protein, eak-7 homolog): Meak7<em3(IMPC)Tcp>/Meak7<em3(IMPC)Tcp>
- Cgnl1 (cingulin-like 1): Cgnl1<em1(IMPC)Mbp>/Cgnl1<em1(IMPC)Mbp>
- Pebp1 (phosphatidylethanolamine binding protein 1): Pebp1<em1(IMPC)Tcp>/Pebp1<em1(IMPC)Tcp>
- Sox8 (SRY (sex determining region Y)-box 8): Sox8<tm1Mkob>/Sox8<tm1Mkob> PMID:18342849
- Gas2l1 (growth arrest-specific 2 like 1): Gas2l1<tm1.1(KOMP)Vlcg>/Gas2l1<+>
- Zfp558 (zinc finger protein 558): Zfp558<em1(IMPC)Mbp>/Zfp558<em1(IMPC)Mbp>
- Rln1 (relaxin 1): Rln1<tm1Wint>/Rln1<tm1Wint> PMID:12861045
- Ssbp2 (single-stranded DNA binding protein 2): Ssbp2<tm1b(KOMP)Wtsi>/Ssbp2<tm1b(KOMP)Wtsi>
- Gpx1 (glutathione peroxidase 1): Gpx1<tm1.1(KOMP)Vlcg>/Gpx1<tm1.1(KOMP)Vlcg>
- Gprc5b (G protein-coupled receptor, family C, group 5, member B): Gprc5b<tm1b(EUCOMM)Wtsi>/Gprc5b<tm1b(EUCOMM)Wtsi>
- Gdap1 (ganglioside-induced differentiation-associated-protein 1): Gdap1<tm2b(KOMP)Wtsi>/Gdap1<tm2b(KOMP)Wtsi>
- Hectd2 (HECT domain E3 ubiquitin protein ligase 2): Hectd2<tm1b(KOMP)Wtsi>/Hectd2<tm1b(KOMP)Wtsi>
- Gipc3 (GIPC PDZ domain containing family, member 3): Gipc3<tm1b(KOMP)Wtsi>/Gipc3<tm1b(KOMP)Wtsi>
- Ccdc42 (coiled-coil domain containing 42): Ccdc42<tm1(KOMP)Vlcg>/Ccdc42<tm1(KOMP)Vlcg> PMID:26945718
- Slitrk1 (SLIT and NTRK-like family, member 1): Slitrk1<tm1.1(KOMP)Vlcg>/Slitrk1<tm1.1(KOMP)Vlcg>
- Epha6 (Eph receptor A6): Epha6<tm1b(KOMP)Wtsi>/Epha6<tm1b(KOMP)Wtsi>
- Krt1 (keratin 1): Krt1<em1(IMPC)Ccpcz>/Krt1<em1(IMPC)Ccpcz>
- Fndc3b (fibronectin type III domain containing 3B): Fndc3b<tm1.1(KOMP)Vlcg>/Fndc3b<+>
- Crybb3 (crystallin, beta B3): Crybb3<tm1.1(KOMP)Vlcg>/Crybb3<tm1.1(KOMP)Vlcg>
- Dazap1 (DAZ associated protein 1): Dazap1<tm1Pyen>/Dazap1<tm1Pyen> PMID:18669443

Further genes annotated to more specific terms (106):
1600029I14Rik, 1700102P08Rik, 4833420G17Rik, 4930590J08Rik, Actl7b, Adamts15, Adgrg2, Adipor2, Aff4, Agbl5, Ahr, Apom, Ar, Atat1, Baz1a, Baz2a, Bmyc, Brd4, Ccdc157, Ccdc183, Ccdc38, Cep78, Cfap157, Cfap43, Cfap44,
Chst8, Cip2a, Clasp1, Coro1c, Cst8, Cul4a, Cxcr2, Dbndd2, Emx2, Eno4, Ephb6, Fancl, Fbrsl1, Fgf10, Fgf9, Fhl5, Fkbp4, Fyn, Ggt1, Ghr, Gkap1, Gnrhr, H3f4, Hmga1, Hmga2,
Hoxa, Hsd17b3, Hsf2, Ido1, Ids, Iqcg, Itpr1, Kctd13, Kifbp, Kit, Kmt2e, Lancl1, Lhb, Lztfl1, Manba, Map7, Mark2, Mlx, Mvk, Naa10, Naa50, Nell2, Nfe2l2, Nicol1, Nr0b2,
Nr5a2, Orai1, Paip2, Parl, Pax2, Pax8, Pck2, Pla2g3, Pltp, Psma8, Ptp4a2, Qrich2, Rxfp1, Serpina5, Shfl, Slitrk2, Spag17, Spata22, Spata6, Sult1e1, Syce2, Tdrd12, Trpv6, Tusc2, Ubtf,
Upk1a, Wfdc15a, Wnt9b, Xkr8, Zdhhc19, Zmym3
